# axon choice point recognition (GO:0016198)

Organism: Homo sapiens
Source: miEAA, GO Annotations indirect mature

microRNAs (8):
hsa-miR-3125, hsa-miR-3614-5p, hsa-miR-363-3p, hsa-miR-3916, hsa-miR-6758-5p, hsa-miR-6856-5p, hsa-miR-6859-5p, hsa-miR-890
